N-(long-chain-acyl)ethanolamine deacylase activity
Gallus gallus, Gene Ontology annotations

Catalysis of the reaction: H2O + N-(long-chain-acyl)ethanolamine = ethanolamine + a fatty acid.

Identifier: GO:0047412
Synonyms: acylethanolamine amidase activity; N-(long-chain-acyl)ethanolamine amidohydrolase activity; N-acylethanolamine amidohydrolase activity
Parent terms: is a hydrolase activity, acting on carbon-nitrogen (but not peptide) bonds, in linear amides
Aspect: molecular function
Evidence codes: IEA electronic annotation

Genes annotated directly (1):
- NAAA (N-acylethanolamine acid amidase): enables, IEA
